Organism: Mus musculus
Source: MSigDB 2026.2.Mm, GO biological process

Members (49):
Apoa1 Npc1l1 Slc5a1 Soat2 Enpp7 Ezr Cyp8b1 Lima1 Slc52a3 Abcg8 Kcnq1 Epb41 Cel Hamp2 Scarb1 Ugcg Lep Cd36 Abcg2 Apoa2 F11r Hamp Abcg5 Gcnt3 Ireb2
Vdr Fabp1 Tjp2 Pnlip Mogat2 Dgat1 Cldn2 Slc26a6 Tmem237 Fabp2 Slc35g1 Cldn15 Slco1a5 Isx Ldlr Aco1 Npc1 Folh1 Lpcat3 Heph Vil1 Apoa4 Prap1 Pls1

Gene set: GOBP_INTESTINAL_ABSORPTION
intestinal absorption
Exact source: GO:0050892
